# Kaposi's sarcoma classical type

Organism: Homo sapiens
Source: DisGeNET, all sources
Class: Neoplastic Process

Score below 0.1, mostly text-mined (26):
- AQP1 (aquaporin 1 (Colton blood group))
- CD40 (CD40 molecule)
- FCGR3A (Fc gamma receptor IIIa)
- HLA-A (major histocompatibility complex, class I, A)
- HLA-DRB1 (major histocompatibility complex, class II, DR beta 1)
- IFNA2 (interferon alpha 2)
- CXCR2 (C-X-C motif chemokine receptor 2)
- IL13 (interleukin 13)
- MDM2 (MDM2 proto-oncogene)
- NFKB1 (nuclear factor kappa B subunit 1)
- RAF1 (Raf-1 proto-oncogene, serine/threonine kinase)
- RELA (RELA proto-oncogene, NF-kB subunit)
- STAT4 (signal transducer and activator of transcription 4)
- STIM1 (stromal interaction molecule 1)
- SYT1 (synaptotagmin 1)
- TLR4 (toll like receptor 4)
- CDR3 (Cerebellar degeneration-related autoantigen-3)
- ARHGEF7 (Rho guanine nucleotide exchange factor 7)
- ZHX2 (zinc fingers and homeoboxes 2)
- ASCC1 (activating signal cointegrator 1 complex subunit 1)
- GORASP1 (golgi reassembly stacking protein 1)
- WNK1 (WNK lysine deficient protein kinase 1)
- RBM45 (RNA binding motif protein 45)
- MIR146A (microRNA 146a)
- MIR149 (microRNA 149)
- H3P40 (H3 histone pseudogene 40)

UMLS: C0279084
